Foveal hypopigmentation
Homo sapiens, Human Phenotype Ontology gene annotations

Decreased amount of pigmentation in the fovea.

Identifier: HP:0012643
Synonyms: Foveal depigmentation
Parent terms: is a Abnormal foveal pigmentation

Genes with this phenotype in their diseases (4):
- APOE (apolipoprotein E): age related macular degeneration 1 (OMIM:603075)
- CFHR1 (complement factor H related 1): age related macular degeneration 1 (OMIM:603075)
- CFHR3 (complement factor H related 3): age related macular degeneration 1 (OMIM:603075)
- HMCN1 (hemicentin 1): age related macular degeneration 1 (OMIM:603075)
